Organism: Homo sapiens
Source: miEAA, miRBase Seed family mature

microRNAs (2):
- hsa-miR-6769a-5p
- hsa-miR-6769b-5p

microRNA set: GGUGGGU
